Organism: Homo sapiens
Source: ChEA3 tissue library, colon
Content: genes co-expressed with the factor in samples of this tissue

Co-expressed genes (300):
GBA3, MEP1B, FABP2, SLC5A1, ENPEP, MTTP, MYO1A, SLC15A1, SLC10A2, ALDOB, ACE2, MEP1A, ADGRG7, RP11-407N17.3, SELENOP, SLC1A1, SLC2A2, MGAT4A, OTC, ACSL5, SLC6A4, SLC5A12, SLC6A19, SI, NTS,
GIPC2, A1CF, CYP3A4, SLC13A1, MGAM, NR1H4, HSD17B11, CPO, CYP2C18, SLC17A8, SLC46A3, KCNJ13, PLB1, SLC3A1, TM4SF20, ACE, APOB, CPS1, MS4A10, SOWAHA, SLC7A9, MAF, APOA4, AADAC, PLS1,
RBP2, MAOA, XPNPEP2, CLUHP6, LRRC66, C1orf115, CNDP2, CYBRD1, DPP4, SLC28A1, DEFA6, FAM151A, FABP6, GPD1, MME, C17orf78, ANPEP, GUCY2C, DPEP1, PRKG2, ABCG2, TMEM236, CDHR2, PHLPP2, CD2AP,
GCNT1, OAT, LPGAT1, PRLR, ACOX1, CREB3L3, CA13, ENTPD7, ENPP3, SLC5A9, ABCG8, IYD, MYRFL, PCK2, CTD-2085J24.5, RP11-575G13.3, DYRK2, ASAH2, CYP2C19, PPM1A, NRIP1, SEMA6D, SLC5A4, RP11-188P8.3, NAALADL1,
CUBN, SMIM24, FBP1, ERAP1, RALGPS1, CCL25, RP11-400G3.5, EPB41L3, MALRD1, ERBIN, PLD1, CDS1, DAB1, ATP1A1, NPY6RP, AKR7A3, SOX6, CHN2, SLC41A2, SCIN, GSTA1, G6PC1, CHPT1, PCGF5, MS4A8,
PCK1, FMO1, EMB, KHK, STXBP5, CYP2C58P, CYP2J2, PAG1, COL6A5, DEFA5, VSIG10, SLC35G1, RAB11FIP1, PAQR8, NAT8B, ADGRL3, GCNT4, PIK3C2G, CRACD, GNA11, OIT3, CORO2A, DENND1B, BTNL8, MOB3B,
LNX2, SEPSECS, SCP2, SLC23A1, NR5A2, MS4A18, CMBL, IQGAP2, TLR3, CLCA1, PLCB3, IPMK, EPHX2, MYO5B, NR1I2, KBTBD11, PPARA, B3GNT5, HOOK1, KLF3, MTND4P20, CD164, HTR4, CLIC5, MBOAT1,
MIA2, SLC35F5, RBM47, NUDT16, BEND7, GATM, GATA5, SLC36A1, FAM3B, TMEM87B, SMPD3, SH3D19, APOL6, NCOA4, CCDC68, TMEM252, SOS2, GPBP1L1, FCHO2, SH3BGRL2, COBL, RPS29P12, NAPEPLD, STK17B, SLC25A24,
RP11-132E11.3, GAREM1, TDP2, AKAP19, NBR1, ABCD3, LIPA, ANO10, HADHA, MTARC2, KCNK5, NDFIP1P1, RHOU, XRN1, TRIM36, FMO4, EIF4E3, AKR1B10, PTGR1, GRAMD1C, TMCC3, SPPL2A, GK, RP11-265G8.3, MAN1A1,
LRRC19, ACY3, SGK1, HHLA2, CRYBG1, PLA2G12B, KAT2B, TMEM220, REG1A, LGR4, FMO5, BCL2L15, FZD5, MAP3K2, PHKB, GALNT7, ATP1B1, XK, PAFAH2, CTNND1, NCOA2, AFDN, REG3G, CPT1A, TM9SF3,
TMIGD1, EPCAM, DDC, GDA, MAPK6, ERICH4, RETSAT, XIAP, LPIN2, PDK4, CCDC186, LY75, CHP2, PTPRD, VIL1, DSC2, NDFIP2, MYO7B, ABCG5, SLC35D1, PEPD, VPS36, CDC50B, RP11-132E11.4, CLDN15,
HEPH, MATN2, TREH, MAGI3, ABCA5, SEC24A, DGAT1, GOLIM4, PYROXD1, HNF4A, RNFT1P2, MYO1D, CYP3A5, IL13RA1, PLEKHA7, GBP3, PI4K2B, CDH1, APPL2, ATP8B1, GPAT3, LUZP1, TLCD4, AOC1, SLC2A13

Transcription factor: HNF4G (hepatocyte nuclear factor 4 gamma)
